Organism: Homo sapiens
Source: DisGeNET, all sources
Class: Neoplastic Process

Score below 0.1, mostly text-mined (16):
- KIT (KIT proto-oncogene, receptor tyrosine kinase)
- APC (APC regulator of Wnt signaling pathway)
- CALCR (calcitonin receptor)
- CALR (calreticulin)
- CGA (glycoprotein hormones, alpha polypeptide)
- CGB3 (chorionic gonadotropin subunit beta 3)
- CSF2 (colony stimulating factor 2)
- CTNNB1 (catenin beta 1)
- HTC2 (hypertrichosis 2 (generalized, congenital))
- LAMC2 (laminin subunit gamma 2)
- SLC6A8 (solute carrier family 6 member 8)
- CD163 (CD163 molecule)
- PDPN (podoplanin)
- CGB5 (chorionic gonadotropin subunit beta 5)
- CGB8 (chorionic gonadotropin subunit beta 8)
- ESRG (embryonic stem cell related)

Disease: Pineal germinoma
UMLS: C0854912
